Organism: Homo sapiens
Source: Enrichr library Rare Diseases AutoRIF ARCHS4 Predictions
Set type: genes associated with a disease
Resource: https://amp.pharm.mssm.edu/geneshot/

Genes (200):
A1CF, ABAT, ABCA2, ABR, ACSL6, AGAP1, AGT, AHCYL1, ALDH2, ALDH4A1, ALDOB, ANK2, APLP1, AQP4, ARHGAP21, ARHGEF10L, ASPNAT, ATP1A2, ATP1A3, ATP1B2, ATP2B2, ATP6V0A1, ATP9A, B3GAT1, BCL2L2,
BRSK1, BSN, C1orf115, C2, C2orf72, C4A, CADM2, CADM3, CAMK2A, CAMK2B, CAMK2N1, CARNS1, CCL15-CCL14, CDHR2, CDHR5, CDK18, CES2, CHN1, CLCA1, CLRN3, CNP, COBL, CPLX2, CREB3L3, CYP2C18,
CYP2J2, CYP4F12, CYP4F2, DAAM2, DIRAS2, DLG2, DLG4, DLGAP1, DNAJB2, DNAJC6, DNM1, DOCK3, DTNA, ENPEP, ENTPD5, EPB41L1, EPB41L3, EPS8L3, ETNPPL, FABP1, FAIM2, FAM131B, FGF1, FMNL2, G6PC1,
GABBR1, GAS7, GBA3, GJB1, GNA11, GNAO1, GPR37, GPRC5B, GPT, GRIN1, GUCY2C, HAPLN4, HIPK2, HNF4A, ITPK1, JPH3, KALRN, KCNA2, KCNC1, KCNJ10, KCNJ9, KCNQ2, KCNT1, KHK, KIF1A,
KIF1B, KIF5A, LDHD, LGI3, LYNX1, MAOB, MAP1A, MAPK8IP1, MAPK8IP2, MAPRE3, MCF2L, MEP1A, MLXIPL, MOGAT2, MTARC2, MTTP, MTURN, MUC13, MYO1A, MYORG, MYRF, MYRIP, NAPB, NCDN, NCS1,
NDRG2, NDRG4, NFASC, NGEF, NR1H4, NR1I2, OTC, PACSIN1, PAQR6, PCK1, PEX5L, PHYHIP, PLEKHB1, PLEKHH1, PLP1, PLS1, PPP2R2C, PRAP1, PROC, PSD3, PTGDS, PTPRH, RAB6B, RAP1GAP, RAPGEF4,
RAPGEF5, RASGRF1, RIMS3, RP5-1187M17.10, RUNDC3A, SCAMP5, SCD5, SCN1B, SEC16B, SELENOP, SEMA4G, SEPTIN4, SLC12A5, SLC17A7, SLC22A17, SLC25A18, SLC2A2, SLC38A3, SLC39A5, SLC5A1, SLC5A11, SLC5A9, SLC6A1, SLC6A17, SLC8A2,
SNAP25, SNAP91, SNCB, SORT1, SOWAHA, SPTBN4, STX1B, STXBP1, SV2B, SYN1, SYN2, SYT1, SYT11, TF, THRA, TM4SF5, TMEM151B, TMEM176A, TMOD2, TMT1A, TP53INP2, TPPP, TUBB4A, VIL1, VSNL1

Gene list: Restless legs syndrome susceptibility to 1
